# nervous system process

Organism: Xenopus tropicalis
Source: Gene Ontology annotations
Aspect: biological process
Further genes annotated only to more specific terms: 681
Evidence codes: IBA biological aspect of ancestor; IEA electronic annotation

An organ system process carried out by any of the organs or tissues of the neurological system.

Genes annotated directly: acts upstream of or within, IEA (12):
or52ak1c or52ak1a or52al1 notch3 pax6 or52ak1d or52ak1b or52ak1 or52d1 or52m1 or52k1 crb1

Genes annotated directly: involved in, IBA (4):
- aff1 (AF4/FMR2 family member 1)
- aff2 (AF4/FMR2 family member 2)
- aff3 (AF4/FMR2 family member 3)
- aff4 (AF4/FMR2 family member 4)

Identifier: GO:0050877
Synonyms: neurological system process; neurophysiological process
Parent terms: is a system process
Child terms with annotated genes: regulation of respiratory gaseous exchange by nervous system process (1); sensory perception (624); transmission of nerve impulse (10); cognition (19); neuromuscular process (22); detection of mechanical stimulus involved in sensory perception of sound (5); cerebrospinal fluid circulation (1); chemical synaptic transmission, postsynaptic (8)
